Organism: Mus musculus
Source: miEAA, GO Annotations indirect mature

microRNAs (13):
- mmu-let-7b-5p
- mmu-miR-129-5p
- mmu-miR-223-3p
- mmu-miR-26a-5p
- mmu-miR-301b-3p
- mmu-miR-3093-5p
- mmu-miR-30e-5p
- mmu-miR-324-3p
- mmu-miR-340-5p
- mmu-miR-425-5p
- mmu-miR-669c-5p
- mmu-miR-669n
- mmu-miR-9-5p

microRNA set: cellular response to glycine (GO:1905430)
